nBAF complex
Xenopus tropicalis, Gene Ontology annotations

A SWI/SNF-type complex that is found in post-mitotic neurons, and in human contains actin and proteins encoded by the ARID1A/BAF250A or ARID1B/BAF250B, SMARCD1/BAF60A, SMARCD3/BAF60C, SMARCA2/BRM/BAF190B, SMARCA4/BRG1/BAF190A, SMARCB1/BAF47, SMARCC1/BAF155, SMARCE1/BAF57, SMARCC2/BAF170, DPF1/BAF45B, DPF3/BAF45C, ACTL6B/BAF53B genes. The nBAF complex along with CREST plays a role regulating the activity of genes essential for dendrite growth.

Identifier: GO:0071565
Parent terms: is a SWI/SNF superfamily-type complex
Aspect: cellular component
Evidence codes: IBA biological aspect of ancestor

Genes annotated directly: part of, IBA (6):
- arid1a (AT-rich interaction domain 1A)
- arid1b (AT-rich interaction domain 1B)
- dpf1 (double PHD fingers 1)
- smarcb1 (SWI/SNF related BAF chromatin remodeling complex subunit B1)
- smarcc1 (SWI/SNF related BAF chromatin remodeling complex subunit C1)
- smarcc2 (SWI/SNF related BAF chromatin remodeling complex subunit C2)
